microRNA set: GO0009986 cell surface
Species: Rattus norvegicus
Database: miEAA, miRWalk GO mature

microRNAs (11):
- rno-miR-132-3p
- rno-miR-34a-5p
- rno-miR-1-3p
- rno-miR-125a-3p
- rno-miR-494-3p
- rno-miR-455-5p
- rno-miR-29b-3p
- rno-miR-124-3p
- rno-miR-29a-3p
- rno-miR-29c-3p
- rno-miR-125a-5p
